# urinary system cancer

Organism: Xenopus laevis
Source: Alliance of Genome Resources disease annotations
Further genes annotated only to more specific terms: 488
Evidence codes: IEA electronic annotation

An organ system cancer that is located in the kidneys, ureteres, bladder or urethra.

Associated genes (3):
- wnt2.L (Wnt family member 2 L homeolog): implicated via orthology, IEA based on WNT2 (Hsa)
- nqo1.L (NAD(P)H dehydrogenase, quinone 1 L homeolog): implicated via orthology, IEA based on NQO1 (Hsa)
- wnt2.S (Wnt family member 2 S homeolog): implicated via orthology, IEA based on WNT2 (Hsa)

Identifier: DOID:3996
Synonyms: cancer of the urinary tract; Cancer of Urinary Tract; Urinary Tract Cancer; urinary tract cancers; Urological Cancer; urological cancers
Parent terms: is a organ system cancer; is a urinary system disease; is a Urologic Neoplasms
Child terms with annotated genes: urinary bladder cancer (241); kidney cancer (357)
